Organism: Schizosaccharomyces pombe
Source: PomBase single-locus phenotype annotations

Genes whose perturbation gives this phenotype (3):
- art1 (arrestin-related substrate adaptor for RhoGEF, Art1): art1delta (deletion, microscopy) PMID:25473118
- bgs4 (cell wall and secondary septum 1,6 branched 1,3-beta-glucan synthase catalytic subunit Bgs4): bgs4+ (wild_type, Knockdown, microscopy) PMID:24165938
- sbg1 (actinomyosin ring linker protein Sbg1): sbg1+ (wild_type, Knockdown, microscopy) PMID:27898700

Further genes annotated to more specific terms (1):
bgs1

Phenotype: decreased primary cell septum thickness
A septation phenotype observed in the vegetative growth phase of the life cycle in which a cell forms a primary septum that is thinner than normal.
Identifier: FYPO:0003205
Synonyms: decreased primary cell septum thickness during vegetative growth; decreased primary septum thickness; reduced primary cell septum thickness; thin primary septum
Parent terms: is a abnormal septum morphology during vegetative growth
Child terms with annotated genes: thin, incomplete primary cell septum (2)
